aplasia/hypoplasia of the nipples
Homo sapiens, Harmonizome dataset HPO Gene-Disease Associations

Link: http://compbio.charite.de/hpoweb/showterm?id=HP:0006709
Set type: phenotype
Association: gene-phenotype associations by mapping disease genes to disease phenotypes
Measurement: association by data aggregation

Genes (30):
- NIPBL (NIPBL cohesin loading factor)
- GNE (glucosamine (UDP-N-acetyl)-2-epimerase/N-acetylmannosamine kinase)
- TP63 (tumor protein p63)
- HDAC8 (histone deacetylase 8)
- KCTD1 (potassium channel tetramerization domain containing 1)
- WNT7A (Wnt family member 7A)
- WASHC5 (WASH complex subunit 5)
- FIG4 (FIG4 phosphoinositide 5-phosphatase)
- ANTXR1 (ANTXR cell adhesion molecule 1)
- RAD21 (RAD21 cohesin complex component)
- SETBP1 (SET binding protein 1)
- EFNB1 (ephrin B1)
- PIGL (phosphatidylinositol glycan anchor biosynthesis class L)
- EDA (ectodysplasin A)
- RAB40AL (RAB40A like)
- NELFA (negative elongation factor complex member A)
- EDARADD (EDAR associated via death domain)
- DOLK (dolichol kinase)
- SMC3 (structural maintenance of chromosomes 3)
- UBR1 (ubiquitin protein ligase E3 component n-recognin 1)
- CHRNG (cholinergic receptor nicotinic gamma subunit)
- PORCN (porcupine O-acyltransferase)
- CCDC22 (CCC complex scaffolding subunit CCDC22)
- TBX3 (T-box transcription factor 3)
- LETM1 (leucine zipper and EF-hand containing transmembrane protein 1)
- MEGF8 (multiple EGF like domains 8)
- WNT3 (Wnt family member 3)
- SMC1A (structural maintenance of chromosomes 1A)
- IKBKG (inhibitor of nuclear factor kappa B kinase regulatory subunit gamma)
- NSD2 (nuclear receptor binding SET domain protein 2)
